GO term: endonucleolytic cleavage to generate mature 5'-end of SSU-rRNA from (SSU-rRNA, 5.8S rRNA, LSU-rRNA)
Species: Candida albicans SC5314
Database: Gene Ontology annotations
Description: Endonucleolytic cleavage between the 5'-External Transcribed Spacer (5'-ETS) and the 5' end of the SSU-rRNA of a tricistronic rRNA transcript that contains the Small Subunit (SSU) rRNA, the 5.8S rRNA, and the Large Subunit (LSU) rRNA in that order from 5' to 3' along the primary transcript, to produce the mature end of the SSU-rRNA.
Identifier: GO:0000472
Parent terms: is a endonucleolytic cleavage of tricistronic rRNA transcript (SSU-rRNA, 5.8S rRNA, LSU-rRNA); is a rRNA 5'-end processing; part of maturation of SSU-rRNA from tricistronic rRNA transcript (SSU-rRNA, 5.8S rRNA, LSU-rRNA)
Aspect: biological process
Evidence codes: IBA biological aspect of ancestor

Genes annotated directly (3):
- CAALFM_C104040CA (RNA-binding RNA processing protein): involved in, IBA
- CAALFM_C502070CA (RNA-binding ATPase activator): involved in, IBA
- UTP13 (Utp13p): involved in, IBA
